# mRNA guanylyltransferase activity

Organism: Saccharomyces cerevisiae S288C
Source: Gene Ontology annotations
Aspect: molecular function
Evidence codes: IBA biological aspect of ancestor; IDA direct assay; IEA electronic annotation; IMP mutant phenotype

Catalysis of the reaction: GTP + (5')pp-Pur-mRNA = diphosphate + G(5')ppp-Pur-mRNA; G(5')ppp-Pur-mRNA is mRNA containing a guanosine residue linked 5' through three phosphates to the 5' position of the terminal residue.

Genes annotated directly (1):
- CEG1 (mRNA guanylyltransferase): enables, IMP PMID:8718687; IEA; IBA

Complexes and other annotated entities (1):
- mRNA capping enzyme complex: enables, IDA PMID:15226422

Identifier: GO:0004484
Synonyms: GTP:mRNA guanylyltransferase activity
Parent terms: is a RNA guanylyltransferase activity
